GOBP_PEPTIDYL_SERINE_PHOSPHORYLATION
Mus musculus, MSigDB 2026.2.Mm, GO biological process

peptidyl-serine phosphorylation

Exact source: GO:0018105

Members (147):
Agt, Akt1, Akt3, Angpt1, Araf, Arrb2, Atm, Aurka, Bag4, Bak1, Bax, Bcar3, Bcl2, Bdkrb2, Bdnf, Blvra, Braf, Brsk1, Brsk2, Camk2a, Camk2b, Camk2d, Cdk1, Cdk2, Cdk5,
Cdk5r1, Chek2, Clk1, Cnksr3, Cnot9, Crebl2, Csnk2a1, Dclk1, Dclk2, Dclk3, Dmtn, Dyrk1a, Egfr, Epm2a, Epo, Ercc6, Fam3c, Gadd45a, Grk2, Gsk3a, Gsk3b, Hgf, Hipk2, Hipk3, Hipk4,
Hk1, Ifng, Igtp, Ikbkb, Ikbke, Il11, Il24, Il6, Ilk, Inpp5j, Inpp5k, Ip6k2, Irgm1, Irgm2, Isl1, Lif, Lmtk2, Mad2l2, Map2k2, Map3k1, Map3k10, Map3k12, Map4k1, Mapk1, Mapk14,
Mapk3, Mapk7, Mapk8, Mapkap1, Met, Mir301, Mknk1, Morc3, Mtor, Myo3a, Myo3b, Nek6, Nsd1, Ntrk2, Ogt, Osm, Pak1, Paqr3, Pbk, Pck1, Pdcd10, Pdk1, Pdk2, Pdk3, Phip,
Pikfyve, Pkd1, Plk1, Prkaa1, Prkaa2, Prkaca, Prkca, Prkcd, Prkcz, Prkd1, Prkdc, Prkg2, Prkx, Pten, Raf1, Rassf2, Ret, Rictor, Ripk1, Rock1, Rps6ka2, Rps6kb1, Sbk1, Sgk1, Slc1a1,
Smg1, Smtnl1, Smyd3, Spry2, Sptbn4, Srpk2, Stk39, Stk4, Stox1, Syk, Tbk1, Tek, Tgfbr1, Tlk2, Tnks, Trim6, Ttbk2, Ttk, Ucn, Uhmk1, Ulk1, Wnt5a
